Organism: Homo sapiens
Source: ChEA3 tissue library, pancreas
Content: genes co-expressed with the factor in samples of this tissue

Co-expressed genes (300):
ZNF98, TSPYL1, RP6-22P16.1, RP11-160A9.3, CDR1, RP11-561N12.2, RP11-340I6.5, AC078899.3, ZNF680P1, RP11-345I18.4, ZNF736P1Y, BNIP3P8, MTND5P29, RP11-359H18.2, HMGB3P14, ZNF519P3, ST13P3, ST13P5, ZNF849P, ZNF733P, ZNF729, OR8B7P, RP11-608O8.2, RP11-613H2.2, HNRNPCP3,
PDIK1L, NAP1L1P2, ST13P4, HNRNPA1P23, DSCR8, DMGDH, ZNF285, RP11-39C10.1, SNX27, USP44, ST13P18, AC073055.2, SHCBP1L, CTD-2561J22.2, RP11-347H15.2, COPS4, ZNF723, AC004938.5, ZNF92, RPL7P10, TEKT3, RP11-114M5.1, MTND4P26, HSP90B3P, RPL7AP10,
AKAP17BP, DDX6P2, CCNL2P1, SHLD2P2, RP11-255H23.2, FUCA1P1, RP4-791C19.1, TPT1P11, TUBBP10, SRMP2, ZNF92P2, HNRNPA1P28, MTND5P21, CMB9-14B22.1, CRYBG3, NPM1P14, ZNF107, RP3-341D10.1, TUBB4BP7, IL5RA, SPMIP2, METTL24, SDHCP4, TMEM14EP, HNRNPA1P26,
EIF2S2P5, GTF2IRD2P1, CTD-2538A21.1, ERHP1, RP11-163G10.2, RPL5P14, ZNF737, MTND2P40, RHOXF2B, UBTFL11, UBE2NL, MTRNR2L4, RP11-488L18.4, NDUFB4P2, AC090453.1, GSTA9P, RP11-211G3.2, RP4-814D15.2, WIF1, UBTFL9, RP4-673D20.6, RP11-680E19.1, ZNF72BP, DASS-23B5.1, MYADML,
LYPD4, ZNF300P1, AC010733.5, AC073264.10, RP11-104C4.6, MTND1P14, OR2H2, PRSS3P1, ABC7-42418200C9.1, RP11-362F19.2, CTAGE12P, RP11-420K14.1, CRB1, DBF4P1, RPL22P18, NDUFAF4P2, ZNF254, CTD-3233P19.8, ENO4, RP11-694O4.1, SYT14, RP11-432N13.2, DNAJB5P1, MARK2P8, TUBBP2,
GAPDHP2, EEF1A1P31, RP11-531F16.3, RP11-631M6.3, RP11-43P5.1, YWHAZP3, SALL3, SPATA6, ZNF66, PGK1P2, TTC39C, RPS3AP5, KLHL34, RPL7P36, FAM76A, GCM1, ATP8A2P2, ZNF876P, SERAC1, KIAA0825, OFD1P17, AC011043.2, AC011841.1, RP5-928E24.4, CFAP53,
RAB12, RPS3AP46, AC004386.4, HMGN1P14, CTD-2062F14.2, RPL7P26, BCDIN3D, ZNF355P, GPR85, PPP1R2B, EFR3B, FGF8, KRTAP5-4, RP11-503N18.5, PABPC1P1, NIFKP6, EMX2, CDC42SE1, PPIL6, GRM3, RP11-146N23.1, ACTG1P19, RP11-307L3.2, SVIL2P, SDAD1P2,
RP3-455H14.1, RPS2P45, SLC25A48, ZNF284, ARIH1, CD3G, CCNDBP1, GBP1P1, MTHFD2P1, ZNF736P11Y, RP11-93O17.2, CDY7P, RP11-480O10.2, RP5-964H19.2, SEC63P2, ERBB4, RP11-329N22.2, GNAQP1, RP11-113I24.1, RP11-159K7.1, PPP1R12BP1, AC008686.1, AC025263.3, VN1R8P, CTD-2299E8.1,
RP11-703I16.3, UBE2HP1, PRAMEF17, OTUD4P1, TMEM239, RP11-266E8.2, PPM1N, RP6-159A1.2, AK6P2, RPL7AP69, MTATP8P2, RP11-1217F2.22, RP11-638L3.4, DCUN1D3, CDKL1, OR7E55P, BRD7P1, PSMC1P3, RP11-534I8.1, RPS5P7, HTATSF1P1, RP11-548N1.1, LARP1BP1, ZNF93, CYCSP35,
KLLN, RP13-383K5.4, RP11-350G24.2, OR8B5P, FARSBP1, RP11-382J24.2, BROX, LMO3, RP11-472B18.1, AC091493.1, RP11-628J14.1, OR7E148P, SLC35G3, ADRB1, MYOG, SCUBE1, RPGRIP1, RP11-66N5.2, CELF5, NIFKP4, HS3ST3B1, VEZF1P1, MSX1, TSPY5P, TBR1,
TDRD6, HSP90AB7P, MAEL, MARVELD2, OR7E35P, MTND4P13, RHD, IMPDH1P6, IFNL3P1, RPS20P35, OR7E21P, SYCP3, SLC41A2, YWHAQP7, HNRNPA1P27, PDGFA, EYA1, RP11-354K4.1, GDPGP1, RPL23AP19, RP11-309P22.1, RP4-775C13.1, RAB19, RP11-364M6.1, TPT1P12,
RP11-342F17.2, CIBAR1P1, RP11-532L16.1, RP11-883G10.1, SLC26A4, ADNP, RP5-994D16.11, OR1AB1P, ZNF100, NUS1P1, CD47, GAN, RPL6P21, FAM110D, SULT1A1, RP11-473P24.2, BAG4, INTS6, AC017078.1, SLC13A1, RP11-383G6.4, RNASEH2B, RP11-792A8.3, PCNX2, HNRNPA1P47

Transcription factor: ZNF727 (zinc finger protein 727)
